GO term: iodide transmembrane transporter activity
Species: Sus scrofa
Database: Gene Ontology annotations
Description: Enables the transfer of iodide ions from one side of a membrane to the other.
Identifier: GO:0015111
Parent terms: is a monoatomic anion transmembrane transporter activity
Child terms with annotated genes: sodium:iodide symporter activity (1)
Aspect: molecular function
Evidence codes: IEA electronic annotation

Genes annotated directly (1):
- SLC5A6 (solute carrier family 5 member 6): enables, IEA

Further genes annotated to more specific terms (1):
SLC5A5
